mannosyl-oligosaccharide 1,3-1,6-alpha-mannosidase activity (GO:0004572)
Mus musculus, miEAA, GO Annotations indirect mature

microRNAs (3):
- mmu-miR-15a-5p
- mmu-miR-181a-5p
- mmu-miR-340-5p
